microRNA set: NONHSAG043406
Species: Homo sapiens
Database: miEAA, NPInter mature

microRNAs (19):
hsa-miR-23c, hsa-miR-539-3p, hsa-miR-23a-3p, hsa-miR-320b, hsa-miR-320c, hsa-miR-23b-3p, hsa-miR-300, hsa-miR-130a-3p, hsa-miR-4429, hsa-miR-487a-3p, hsa-miR-154-3p, hsa-miR-1249-3p, hsa-miR-485-3p, hsa-miR-323a-3p, hsa-miR-4676-3p, hsa-miR-491-3p, hsa-miR-320d, hsa-miR-342-3p, hsa-miR-381-3p
